# DNA recombinase auxiliary factor complex

Organism: Dictyostelium discoideum
Source: Gene Ontology annotations
Aspect: cellular component
Evidence codes: IBA biological aspect of ancestor

A protein complex that binds to a recombinase and incrseases its activity.

Genes annotated directly (1):
- hop2 (hypothetical protein): part of, IBA

Identifier: GO:0120231
Synonyms: DNA recombinase accessory factor complex; DNA recombinase activator complex
Parent terms: is a enzyme activator complex
